GO term: fatty acyl-[ACP] hydrolase activity
Species: Arabidopsis thaliana
Database: Gene Ontology annotations
Description: Catalysis of the reaction: a fatty acyl-[ACP] + H2O = a fatty acid + H+ + holo-[acyl-carrier protein].
Identifier: GO:0016297
Synonyms: acyl-[acyl-carrier protein] hydrolase activity; acyl-[acyl-carrier-protein] hydrolase activity; acyl-ACP hydrolase activity; acyl-ACP thioesterase activity
Parent terms: is a thiolester hydrolase activity
Aspect: molecular function
Evidence codes: IBA biological aspect of ancestor; IDA direct assay; IEA electronic annotation

Genes annotated directly (9):
- AT1G35250 (Thioesterase superfamily protein): enables, IDA PMID:24214063; IBA; IEA
- AT1G35290 (Thioesterase superfamily protein): enables, IDA PMID:24214063; IBA; IEA
- AT1G68260 (Thioesterase superfamily protein): enables, IDA PMID:24214063; IBA; IEA
- AT1G68280 (Thioesterase superfamily protein): enables, IDA PMID:24214063; IBA; IEA
- AT2G04570 (GDSL-like Lipase/Acylhydrolase superfamily protein): enables, IDA PMID:32542680; IBA
- AT2G42990 (GDSL-like Lipase/Acylhydrolase superfamily protein): enables, IBA
- AT4G13050 (Acyl-ACP thioesterase): enables, IEA; IBA
- FaTA (fatA acyl-ACP thioesterase): enables, IDA PMID:12061798; IEA; IBA
- FATB (fatty acyl-ACP thioesterases B): enables, IDA PMID:12061798; IEA; IBA
